Organism: Xenopus tropicalis
Source: Gene Ontology annotations
Aspect: biological process
Evidence codes: IBA biological aspect of ancestor; IEA electronic annotation

Genes annotated directly (1):
- trmt5 (tRNA methyltransferase 5): acts upstream of or within, IEA | involved in, IBA

GO term: mitochondrial tRNA methylation
The posttranscriptional addition of methyl groups to specific residues in a mitochondrial tRNA molecule.
Identifier: GO:0070901
Parent terms: is a tRNA methylation; is a mitochondrial tRNA modification
